# proteolysis involved in cellular protein catabolic process (GO:0051603)

Organism: Danio rerio
Source: FishEnrichr library GO Biological Process 2018
Set type: genes annotated to a Gene Ontology biological process

Genes (51):
cpvl, ctsa, ctsba, ctsbb, ctsc, ctsf, ctsh, ctsk, ctsl, ctsla, ctslb, ctso, ctsz, LOC100005129, ngly1, psma1, psma2a, psma6a, psma6b, psma6l, psma8, psmb1, psmb10, psmb11b, psmb2,
psmb3, psmb4, psmb5, psmb6, psmb7, psmb8a, psmb9a, rnf123, rps27a, scpep1, si:ch211-202a12, si:dkey-183k8, si:dkey-267n13, si:dkey-269i1, si:dkey-37f18, si:rp71-45k5, tinagl1, uba52, ubb, ubc, ube2w, yme1l1a, yme1l1b, zgc:174855, zranb1a,
zranb1b
